# Cutaneous hypersensitivity

Organism: Homo sapiens
Source: DisGeNET, all sources
Class: Disease or Syndrome

Score below 0.1, mostly text-mined (31):
- ESR1 (estrogen receptor 1)
- AHR (aryl hydrocarbon receptor)
- CALCA (calcitonin related polypeptide alpha)
- CD14 (CD14 molecule)
- CD38 (CD38 molecule)
- CYBB (cytochrome b-245 beta chain)
- CYP2B6 (cytochrome P450 family 2 subfamily B member 6)
- EPO (erythropoietin)
- ESR2 (estrogen receptor 2)
- GABPA (GA binding protein transcription factor subunit alpha)
- CCR10 (C-C motif chemokine receptor 10)
- GSTM1 (glutathione S-transferase mu 1)
- HLA-B (major histocompatibility complex, class I, B)
- HLA-DRB1 (major histocompatibility complex, class II, DR beta 1)
- IL4 (interleukin 4)
- IL5 (interleukin 5)
- IL13 (interleukin 13)
- NFE2L2 (NFE2 like bZIP transcription factor 2)
- NGF (nerve growth factor)
- ABCB1 (ATP binding cassette subfamily B member 1)
- CX3CL1 (C-X3-C motif chemokine ligand 1)
- SDC1 (syndecan 1)
- TNF (tumor necrosis factor)
- TYRP1 (tyrosinase related protein 1)
- TBPL1 (TATA-box binding protein like 1)
- CCL27 (C-C motif chemokine ligand 27)
- CLEC4E (C-type lectin domain family 4 member E)
- FEV (FEV transcription factor, ETS family member)
- ANO1 (anoctamin 1)
- SLCO6A1 (solute carrier organic anion transporter family member 6A1)
- GSTK1 (glutathione S-transferase kappa 1)

UMLS: C0585186
